Organism: Mus musculus
Source: TFLink, small- and large-scale evidence

Targets (270):
1700056E22Rik 3110001I22Rik 4921504E06Rik Acad12 Acbd3 Actc1 Adam19 Adcy6 Ado Adra2b Agps Ak1 Akt1s1 Alkbh7 Ank3 Ankrd1 Ankrd39 Ar Arcn1 Arfgef2 Arih2 Arl6ip6 Armc1 Ascc2 Atf1
Atp1a1 Atp5pb Aup1 Baz1b Bfar Bglap Cacna1c Cand1 Casd1 Ccdc127 Ccdc191 Ccn2 Cenatac Cep120 Cfap97d1 Chchd1 Chd2 Chic2 Chmp4b Chpf Cluh Cnot2 Cox17 Crtc2 Cyb5r4
Cyp7a1 Cyth1 D630045J12Rik Dcaf6 Dedd Dennd4b Desi1 Dhx35 Dnajc14 Dnajc19 Dpp9 Dr1 Dspp Dtx4 Dusp28 Dusp3 Eef1b2 Elf4 Eprs1 Eri3 Erp29 Etfa Fam13a Fam193b Fdx2
Fhit Fhl1 Flt1 Foxp2 Ganab Gbp8 Gbp9 Gcc2 Ggnbp2 Ghr Glrx3 Gm11214 Gmnn Gpr107 Gspt1 Gtf2a2 Gucy1a1 Guf1 Hapln3 Hibadh Hif1an Hikeshi Hmgxb3 Homer3 Hspd1
Hspe1 Htra2 Iffo1 Ift46 Ik Ing2 Insl3 Isca1 Josd1 Khk Klhl28 Klhl35 Ktn1 Letmd1 Lrfn5 Lrrc75a Lrrc9 Lzts2 M6pr Maip1 Maml3 Manba Med16 Med8 Mesd
Micos10 Mideas Mief1 Mmaa Mmgt2 Mmp16 Mpc2 Mrm2 Mrpl11 Mrpl16 Mrpl45 Mrps30 Msrb3 Mttp Mtx3 Mutyh Mvp Mylk3 Napa Ndufa2 Ndufs1 Ndufs6 Nipbl Nol7 Nr2c1
Nr2c2 Nudt1 Ogfrl1 Otulin Oxt Paics Pam16 Pcbp1 Pcbp2 Pcca Pctp Pex11g Pgm5 Phactr2 Phactr4 Phf12 Plpp1 Podxl Pold3 Por Pou5f1 Ppara Ppat Prdm6 Prkce
Prkg1 Prpf40a Pspc1 Ptp4a3 Pum3 Qtrt2 Rarb Rarres2 Rcan2 Ren1 Rgl1 Rnf220 Rpl11 Rpl24 Rpl27 Rprd1b Rps20 Rps3a1 Rragd Rsbn1l Samd4 Scaf1 Scoc Sdha Sema3a
Shh Shld1 Six1 Slain2 Slc25a4 Slc2a4 Slc39a13 Slc48a1 Smad6 Smarca5 Smarcd2 Smc5 Smyd5 Snrpf Socs5 Sp2 Spg7 Srp72 Stk11 Susd6 Synpo Syt7 Szt2 Taok3 Tbc1d17
Tbc1d9b Tecrl Tenm3 Tent2 Thoc6 Timp3 Tmem116 Tmem164 Tmem198 Tmem259 Tnni3 Toe1 Togaram1 Tomm70a Tor3a Trabd Tshz2 Tsku Tti1 Ttn Txlnb Tyw5 Ubac2 Ube2g2 Uck1
Unc13a Upf3b Usp49 Vegfa Vmac Wdr77 Wtap Xrcc6 Ywhag Zcchc7 Zfand2a Zfp367 Zfp438 Zfp513 Zfp62 Zfp768 Zfp827 Zfpm1 Znrf1 Zpr1

Transcription factor: Nr2f2 (nuclear receptor subfamily 2, group F, member 2)
